multiple epiphyseal dysplasia with myopia and deafness
Xenopus laevis, Alliance of Genome Resources disease annotations

A syndrome characterized by typically mild epiphyseal dysplasia, progessive myopia, retinal thinning, crenated cataracts, conductive deafness and brachydactyly that has material basis in heterozygous mutation in the COL2A1 gene on chromosome 12q13.11.

Identifier: DOID:0111348
Synonyms: EDMMD; multiple epiphyseal dysplasia, Beighton type; multiple epiphyseal dysplasia-myopia-deafness syndrome; multiple epiphyseal dysplasia with myopia and conductive deafness
Parent terms: is a autosomal dominant disease; is a myopia; is a multiple epiphyseal dysplasia; is a syndrome; is a Conductive Hearing Loss
Evidence codes: IEA electronic annotation

Associated genes (2):
- col2a1.L (collagen, type II, alpha 1 L homeolog): implicated via orthology, IEA based on COL2A1 (Hsa)
- col2a1.S (collagen, type II, alpha 1 S homeolog): implicated via orthology, IEA based on COL2A1 (Hsa)
